Organism: Homo sapiens
Source: Enrichr library Orphanet Augmented 2021
Set type: genes associated with a disease
Resource: http://www.orphadata.org/

Genes (104):
LCA5 FAXC LIFR DST ADGRA3 MDH1B ZFHX4 SMARCA1 ARHGAP5 ITSN1 DNAH5 RPGRIP1L EHBP1 BMPR1B SCHIP1 IQCK ENAH ZBBX PRKAA2 MPDZ RNF180 NCKAP1 PTK2 LRRIQ1 OSBPL6
PTPN21 LRAT FHOD3 DCLK1 DYNC2LI1 CADPS2 IFT81 ARHGEF12 TEAD1 FIGN FLRT3 SPATA7 FAT1 LRP6 CC2D2A PCDHAC1 ANK2 MAPK10 NPHP1 NLGN1 MAP2 PTPRZ1 RBFOX2 GULP1 ZNF462
PSD3 KIAA1549 DDAH1 TTLL7 CFAP43 PLEKHA5 CAP2 PTPRG FRAS1 MYO10 PCDHAC2 DCBLD2 MAGI1 RPE65 FER TMEM67 MARK1 MID1 APBB2 PCLO TJP1 ETV1 UGGT2 RASSF8 DZIP1
FAM171B TRIM2 USP46 GAREM1 WASF3 MAP1B ZNF112 NFIB DYNC2H1 AADAT LRRC49 TMEM232 DOCK7 STOX2 FBXL2 DNAL1 ZNF214 FNBP1L CFAP263 ALDH7A1 NME5 ABI2 SHROOM2 PCDH7 CSRNP3
RASAL2 CDC42BPA DIXDC1 GNAI1

Set: Severe early-childhood-onset retinal dystrophy ORPHA:364055
